Relations of Homo sapiens PDSS1 in curated interaction databases, through Pathway Commons

PDSS1 interacts with ACAD9 (IntAct/BioGRID) [PMID 24344204, 28514442, 33961781]; CCDC90B (BioGRID) [PMID 32877691]; COX5B (BioGRID) [PMID 33961781]; FCGRT (IntAct/BioGRID) [PMID 28514442, 33961781]; FDPS (IntAct/BioGRID) [PMID 28514442, 33961781]; GYPA (BioGRID) [PMID 33961781]; HNF4A (BIND) [PMID 14988562]; HSCB (IntAct/BioGRID) [PMID 28380382]; LARP7 (BioGRID) [PMID 29845934]; LINC02872 (BioGRID) [PMID 33961781]; MAX (BIND) [PMID 12808131]; MCCD1 (BioGRID) [PMID 33961781]; MYC (BIND) [PMID 12808131]; NECTIN4 (IntAct/BioGRID) [PMID 26186194, 28514442, 33961781]; PCBP3 (BioGRID) [PMID 33961781]; PCSK1N (BioGRID) [PMID 33961781]; PDHA1 (BioGRID) [PMID 34079125]; PML (BioGRID) [PMID 34795231]; SDHA (IntAct/BioGRID) [PMID 28514442, 33961781]; SEMA4C (BioGRID) [PMID 33961781]; TAF1 (BIND) [PMID 12808131]; TATDN1 (BioGRID) [PMID 33961781]; THEM4 (IntAct/BioGRID) [PMID 28514442, 33961781]; TNFSF13B (IntAct/BioGRID) [PMID 26186194, 28514442, 33961781]; TRIM67 (BioGRID) [PMID 36215168].
PDSS1 interacts with XAF1 (BioGRID) [PMID 33961781].